Organism: Homo sapiens
Source: Harmonizome dataset Reactome Pathways 2024
Set type: pathway
Association: protein-pathway associations from curated pathways
Measurement: association by literature curation

Genes (72):
ACTA2, ADAM10, ADRM1, AKT1, APH1A, APH1B, CREBBP, CUL1, DLL4, EP300, FBXW7, FLT4, HES1, HES5, HEY1, HEY2, JAG1, KAT2A, KAT2B, MAML1, MAML2, MAML3, MAMLD1, NCSTN, NOTCH1,
NOTCH2, NOTCH4, PSEN1, PSEN2, PSENEN, PSMA1, PSMA2, PSMA3, PSMA4, PSMA5, PSMA6, PSMA7, PSMB1, PSMB2, PSMB3, PSMB4, PSMB5, PSMB6, PSMB7, PSMC1, PSMC2, PSMC3, PSMC4, PSMC5, PSMC6,
PSMD1, PSMD11, PSMD12, PSMD13, PSMD14, PSMD2, PSMD3, PSMD6, PSMD7, PSMD8, RBPJ, RBX1, RPS27A, SEM1, SKP1, SMAD3, SNW1, TACC3, UBA52, UBB, UBC, YWHAZ

Gene list: Signaling by NOTCH4
Link: https://reactome.org/PathwayBrowser/#/R-HSA-9013694
